Organism: Homo sapiens
Source: Probes & Drugs

Targets (7):
- LMNA (lamin A/C): biochemical pActivity 4.6
- RECQL (RecQ like helicase): biochemical pActivity 4.4
- HSP90AA1 (heat shock protein 90 alpha family class A member 1): biochemical pActivity 5.99
- KDM4E (lysine demethylase 4E): biochemical pActivity 4.75
- FTL (ferritin light chain): biochemical pActivity 4.6
- PF3D7_1443900: biochemical pActivity 5.89
- MAPT (microtubule associated protein tau): biochemical pActivity 4.7

Compound: PD231814
